# hsa-miR-331-5p

Organism: Homo sapiens
Source: DIANA-TarBase v9

Targets supported by CLASH (1):
- PKIG (cAMP-dependent protein kinase inhibitor gamma)

Targets supported by HITS-CLIP (356):
PDE3A, EIF2S1, ANKIB1, COQ6, TSC1, RPL13A, USP32, UNC80, LUZP1, SEC31A, RMI1, DERL2, MN1, ARNT2, AFG3L2, CPSF6, KLHDC10, SPG11, METTL16, USP42, NEFL, PTBP2, LRP2, XRN1, ASAP2,
YY1, KNTC1, GABRB2, ZNF292, CYFIP1, CCNY, SLC7A6, SERTAD1, VIRMA, PTPN1, DNM1L, LAMB1, CCAR2, TOM1L1, ZKSCAN8, TEAD2, DOCK7, PPP2R5E, ZNF711, KIF5C, TRAF3, UGDH, EDRF1, GOLT1B, HEXIM1,
SCAF4, HSPA2, RIMKLB, SLC35F1, ADCY9, USP24, SRSF2, RNF115, HNRNPL, FLNB, SENP2, PDE4DIP, GGCX, SCUBE3, KCNN2, MBD5, METTL4, KIF1A, CS, COPA, GOLPH3, SPTBN1, NAA25, PPP4R3A, ENSG00000289027,
QTMAN, GALNT1, PTDSS1, ENSG00000285827, PRDX4, CASD1, NXF1, PLSCR4, NUDT4, PPP6C, MAML1, CBFA2T2, SERPINH1, TOP2A, LRP1, LPCAT2, CRYZL1, PSIP1, AMPD2, FMN1, LDHA, GABARAPL1, STAT1, RETREG1, IGSF9B,
MIDN, CPSF2, ANXA11, CELF4, RRAGA, NSUN3, LIMCH1, WAPL, NDUFV1, AGL, RPS6, GLUD1, NBEA, ATM, DUOXA1, UQCRC2, IMP4, MCU, MYNN, AHCYL1, PLXNA4, SLC20A1, APC, ZC3HAV1, CBR1,
ADAM33, FCHSD2, WASHC4, PSMA5, PLXNA1, RELA, ARHGAP32, MATR3, TPP2, RHOG, FBXW11, ELOVL5, ERCC6, VASH1, RNF19A, ELK3, PCYT2, CPSF7, ENSG00000262526, TOPORS, DCUN1D4, GMPS, NCEH1, EPHA4, CD47,
SEC23B, NASP, SLC6A1, ABCD3, TFIP11, KLHL9, APEH, MBD2, REEP1, ENSG00000285953, NCOA6, NUB1, OXCT1, KHSRP, SOCS7, BPTF, SETD5, POMT2, HK1, ICMT, SOX11, SETDB2, ENSG00000285238, CPA2, MBP,
ANTXR1, TADA1, KRIT1, KPNA5, C2CD3, PPP1CC, SYBU, PRODH, RMC1, MYCN, ADGRB3, NFYA, KBTBD2, GLRB, SLC43A3, NET1, AGFG1, FOXJ3, TAPT1, SDHC, PCDH9, SLC24A2, HSCB, SRSF10, STK24,
MARK1, ZNF106, MARCKSL1, NCOR1, UROD, CAMLG, ZNF583, TUBB4B, PRKDC, EPHA3, POLR3H, ACTL6A, ERBB4, RAB8B, SOCS5, MSH6, SLC40A1, MON2, KLF4, CCDC71L, CYP20A1, PAK5, KMT2A, VCP, NLGN4Y,
NPEPPS, ITPR1, SLC30A3, ENSG00000266302, KLHL36, DCC, CNOT7, MROH1, IQGAP3, GRIA2, ARFGEF1, SMARCA1, RCHY1, MTMR12, CNOT1, TSC22D1, SQLE, EIF4G1, MED14, CHD9, IL1RAPL1, KIF1B, CRIM1, BMP4, NLGN3,
TGFB2, RNF113A, CCDC47, SPAG4, PRMT9, NAXE, GEM, HERC1, BLTP2, PPP1R7, TTC17, POU3F2, SLC49A4, MTCH2, TSC22D2, GRIN2A, ARHGEF12, MXI1, SHANK2, RNF103, MYH10, ATG4D, MYLK, SNRNP70, MED26,
ACTR3, ARIH2, EPRS1, CADM2, CDH8, PLPPR1, PCLO, EIF2B4, ASS1, RAB9B, ATF7IP, DIAPH3, CHST15, TICRR, LRP6, LRIG1, RUNX1T1, SERPINE1, MTMR7, GABARAP, MED13L, GALNT3, HNRNPUL1, ASPM, RBM17,
ATL2, SCFD2, BSN, HP1BP3, ZNF664, USP47, ZER1, DEXI, UCK2, FGF2, PPP2R3A, ARL5B, GRHPR, GALNT13, ELOF1, ME2, GAD1, NIPSNAP1, YTHDF3, UBXN7, SNRNP27, AGMAT, TSPAN7, DCAF1, UBR4,
ZBTB9, RBM6, NEXMIF, RIMS2, SCN8A, GATA3, PLEKHM1, SASH1, SNCA, CAMK1G, PTPRK, HCN1, DNMT1, RUNX2, LAMB2, EMC1, PTPRD, ELOVL6, XPR1, TUBGCP2, SMIM3, ALPI, FUBP3, DYRK2, CELSR3,
HIBADH, MIGA1, TDRD7, MBD1, ABT1, NETO2

Targets supported by HITS-CLIP, PAR-CLIP (131):
HUWE1, PPP1R15B, UBR5, DHX36, USP7, PURB, ETNK1, ENO1, MCL1, IGF1R, CCDC6, CLOCK, PCBP1, GATAD2B, JKAMP, CARMIL1, COPRS, DYNC1H1, CDC50A, ANKRD52, PMEPA1, STT3B, ARK2N, SLAIN2, ANTXR2,
MEF2D, PRKACA, CDYL, GCNT2, FLII, BIRC6, CHD4, CUL2, FAM168A, SIPA1L1, CLIC4, IPO7, DVL3, CHTF8, NIBAN2, ELP2, CCDC117, PAK2, COX5A, ACBD3, RAB21, USP28, CCNT2, ASCC3, APLP2,
NIPBL, DCP2, SLC38A2, CCND2, FAM222B, CDK16, MBNL1, PEG10, NUP155, ANKRD13C, APEX1, PTP4A2, ADNP, ARHGAP5, DUSP1, DDB1, NAA15, MEX3A, EPG5, CHD7, PLEKHM2, BZW1, PRRC2A, USP37, PABPC4,
ADAR, SMURF2, STIP1, KLF3, SCAMP1, QSER1, ATP1A1, MEF2A, MCM4, KDM6A, KMT2C, PXN, STAT3, ATF1, IQGAP1, TNPO1, WDR6, KLF5, SRRM2, HELZ, RPL36AL, MAOB, NRBP1, MED13, TMF1,
ZBTB1, EFNB2, CHD2, MYOCD, LEO1, ZFAND3, ALCAM, LSR, ARID5B, ZNF24, SOS2, IARS1, SP1, IDH1, DYRK1A, SMAP1, SF1, HM13, ASAH1, ERF, OTUD5, AMOTL1, LDB1, PRPF8, RB1CC1,
MLLT10, ETV3, NT5E, AKIRIN1, USP34, LATS2

Targets supported by Luciferase Reporter Assay (1):
FHIT

Targets supported by PAR-CLIP (1238):
SLC30A1, ZCCHC17, TXNRD1, CABLES1, ZXDB, HNRNPC, MYH9, SEC22A, KIAA1328, BCL11A, PLEKHA6, ATP6V1A, KNL1, LAMA5, PELI1, RLF, DAB2IP, LCOR, ZZEF1, HOXC8, SHISA5, CAD, NOMO1, SLC25A12, RAPGEF5,
PIP5K1C, CDK2AP1, PTPRC, KIAA1191, TMEM70, TMEM79, TCP1, SLC6A9, HDAC5, SMG1, PPP4R2, TAPBP, LRRFIP1, ADD3, SNX1, HAT1, ATP5F1A, SNAPC5, NCBP3, LARP4B, FRS2, TAB2, TTC19, TMC5, TOR1AIP2,
HDGF, CALU, RCOR1, ANP32E, CPEB3, FAM91A1, ITCH, DENND4B, HSP90AB1, SGMS2, CDCP2, WASF1, FBXO11, TMEM263, TAOK1, STON1-GTF2A1L, TRMT10B, PPP2R1A, DNAJB9, MAF1, ARRDC3, CASP7, SRRD, G2E3, TRIM25,
LEPROT, KMT2D, EIF4G3, UCKL1, VGLL4, PI4KB, RAB11FIP1, SMC1A, CRK, BACE2, DDIT4, ETS2, CCDC121, MAPK1, DLD, MSANTD4, PABPC1, TM4SF1, MYO6, TSEN54, STK38L, CDC50B, CTPS1, WASF2, RNF4,
PLCL2, SERPINB9, MBOAT7, MIEF1, PLCXD1, CSKMT, SLC5A6, PICALM, NONO, DNAJC14, NUP54, YEATS2, ZC3H4, ZC3H12C, GPBP1, AFTPH, PANK3, RDH10, METAP1D, SMCR8, EXOC5, TLR10, ATF4, RAB11FIP2, MAP3K1,
PREP, LOC128125816, DTX2, LPCAT4, MYO5B, SBNO1, GNA13, ACOT7, NOL4L, RPS29, C2orf81, C2orf68, TBL1XR1, ZFAT, TPR, MACF1, SLC25A39, UBE2G1, ABCF1, PRDM4, ITGB4, CPD, RBM39, TMEM64, DSP,
SF3B3, PCNX4, SF3B4, EP300, UHMK1, DNAJC11, ANKRD40, SMNDC1, SMG5, MYH2, SAMD9, DDX39B, BCORL1, UBR7, CD80, XIAP, PRSS21, MCM7, ARF6, REV3L, FHIP2A, USP36, ATP5F1B, MTX3, CLTC,
IFIH1, PSMD3, TTYH3, SUMO3, ZSWIM8, XPO1, ANAPC7, ZNF776, ZNF121, TOPBP1, MRPS2, ITPRIPL2, RPS15, EXOG, GLYR1, MOV10, SLC35D1, C6orf120, MBNL3, GTPBP2, DST, KIF5B, TNPO2, SLCO4A1, ARHGEF11,
FTSJ3, AKAP1, RAB12, KMO, INO80D, TPP1, NFKB1, DDX39A, NSMF, RBM42, DMTF1, ZEB1, ANLN, CNOT2, UHRF2, NKRF, ABHD2, HMGCS1, ZNF281, RNGTT, CAPZA2, NARS1, RAB30, STK38, AGPAT5,
SRF, SSBP4, PIK3R5, E2F7, ATP13A3, INSIG1, PRDM1, FCGR2B, ZCCHC24, SH3TC1, SCD, PRIM2, HSP90B1, NSD3, EYA3, TUFM, TBC1D20, PTOV1, TNC, ZCCHC3, CLPTM1, SON, NHSL3, STK4, ATRX,
ZNF260, GLCCI1, TRHDE, XPNPEP3, DDX28, MTAP, SUPT16H, CCDC180, TRIB1, KIF3B, NUFIP2, MIB1, RAP2B, HELZ2, GDI1, GRB2, PRR12, ARF3, MEPCE, IFI27, PITPNB, XPO4, FEM1B, TMEM33, ILK,
ZMYND11, STAT2, PIK3C2A, TAF15, TLK1, EIF3C, MAP1B, TRAF4, CMTR2, ARL8B, CYB561D2, STRN, ANKRD17, TSPAN17, USP10, TPM4, SYNM, SMIM12, KIF22, KIN, CIITA, SNX10, ANKRD33B, ISG20L2, ZBTB25,
AJUBA, KANSL3, ZNF148, GTF2H4, ANKRD50, BROX, COL7A1, QPCTL, ANAPC5, RPL15, PACRGL, PEF1, GOT2, CTNNB1, ATG2B, ACTR3B, CNOT3, COL6A2, TBC1D14, GNB1, LMBR1L, CA13, CITED2, NFIC, LLGL2,
RBX1, CDC45, SARM1, METTL21A, ZNF362, RNF44, NHS, DCAF8, CD200R1, CLN6, RAB27B, ZNF543, NUDT21, ILF3, SRCAP, SSRP1, SF3A1, H2BC14, NME1-NME2, APPL1, SEC24A, PRC1, GIGYF1, C6orf136, AP1G1,
HS2ST1, ITPR3, FBL, CD83, MCOLN3, ELP5, IP6K2, GLP2R, TMEM259, CDK19, UTP15, KBTBD6, ZNF821, DPM1, CREB1, JPT1, TET2, TMEM97, FLNA, SESN1, FIZ1, DUT, PFKFB2, GANAB, TRIM58,
MAPK3, NUCKS1, BASP1, TAOK3, TMBIM6, BEND3, TSC22D3, GINS4, NR2C2, GNL3, PAN3, SLC10A3, SRSF5, ADCK2, CASC3, CBX5, PSMD11, ERH, MRGBP, NME3, DGAT2, TMEM214, GNPDA1, DCTN4, SEC61A1,
ZNF367, RBM14, ARFIP1, ATF2, SCARF2, SEPTIN2, DNAH1, SRRT, ATP6V1C1, TAF13, PUF60, DGCR2, EWSR1, ZNF768, VPS28, MACROD2, VARS1, LOXL2, GCN1, ALDH1A3, SOX13, KPNB1, SERPINB13, FAF2, ITGAV,
FBN2, NFKBIA, STRN3, SYDE2, EIF2A, MT-ND4, UFC1, SPRTN, VDAC1, BACH1, MEN1, PAG1, BUB1, NUCLEOLIN, RTN4, DONSON, RB1, CDC5L, IFNAR1, JADE2, PTMA, MDM2, ATP6V0B, PIGO, ZNF267,
CPEB4, PROB1, SEC24C, DYNLL2, ZNF430, ATP13A1, PCBP2, PRNP, TRPS1, IRF2BP2, MEST, EPC1, PSMC2, SLC39A14, LIMS1, TRIM13, MATCAP1, LAPTM4A, WDR7, HSP90AA1, LHFPL2, ZBTB40, DUSP3, LDLR, EPHA2,
BMP2K, PEX13, EP400, EIF3E, FAM168B, ATN1, FKTN, HEPHL1, BICD2, CD4, MRFAP1, NUP62, ACTN1, KYNU, TFRC, MRPL34, RIMS4, RUNDC1, TLN1, MGAT5B, PRKACB, RBPJ, CLK2, UQCRC1, DLG5,
NKX3-1, EIF5, ABL1, TKT, FDFT1, SNAI1, PARP14, DCP1A, LNPEP, GADD45B, TM9SF4, TULP4, TNFRSF10B, JAZF1, MRPL4, TNRC6A, REL, SLC25A32, ANGPT1, ANKRD53, KDM2A, SFXN3, TRIQK, SDE2, STX16,
LRRC57, SLC25A37, CDK6, PLEKHB2, TXNDC5, KMT2E, DKK1, PPM1A, USP8, TSR1, EIF4G2, DHX15, POLG, PRKAB2, ZNF680, PPP1R12A, RBM10, MEX3C, GRK3, USF3, RBM15B, BTRC, H2BC21, GFOD1, TRIM28,
FHIP1A, ZNF326, MMD, CKAP5, MAP1S, TRAP1, PYGO2, TAF1, NR1D2, URB2, NBEAL2, TIMM50, UBL3, KIF3A, NSD1, FASN, TRAK2, IL17RA, ME1, TMEM245, UQCC2, ELMO2, VANGL1, ZNF17, CCDC25,
SCFD1, ARL6IP5, MIS18A, PURA, EPB41L2, GLRX3, PDPR, RNF169, WDR26, TMEM185B, EHD4, EXOC7, SMG7, RBMX, DCBLD2, PRMT5, ZNF850, SACK1D, ZDHHC3, CDCA3, CANX, C11orf68, ABCC1, TATDN2, LDAH,
LACTB2, USP9X, DDX6, DAAM1, CXCL5, PALLD, TADA3, ELF2, SMIM10L1, ZNF91, KLF6, NEIL3, ITGA11, PRDX6, CAPRIN2, RAPH1, TMEM50A, SNAPC3, PKP4, ZNF687, ASH1L, TOR2A, ABI1, RAB2B, DNPEP,
GTF3C4, TAF11, PSMA2, RNASEL, DVL1, ZDBF2, TMED10, TRIOBP, FBXO3, MCUR1, RBM26, CDCA5, CDK2, ZNF280C, H2AZ1, AP2B1, CDC25B, ZFTA, SNX16, HSPA9, RLIM, LONP1, LCORL, OGT, CDC40,
AKAP10, PARD6B, YOD1, ARPP19, PHF23, E2F8, PDCD11, PBRM1, SELENON, CCNDBP1, RNF40, CCDC12, CNP, DIS3, SLC1A5, TET3, PSMG2, NEU3, MTA2, PPP4R1, RMDN1, RPTOR, KTI12, LATS1, PPARGC1A,
GLO1, POP5, ARL6IP1, KCTD5, SLC7A5, SRSF6, CCR7, MTMR2, TM9SF3, KDM5B, TERF2, ZBTB33, UBQLN1, STARD7, FLNC, CEP44, RBBP5, DDX21, AGPS, UBE2K, CDK4, NAF1, SENP6, SCAF8, LRP5,
MTCL2, ZNF598, NAT10, IPCEF1, ANKRD46, HIKESHI, ADA, SLC2A3, TP53INP1, C6orf89, SAE1, SDC4, EIF3G, LOC128125822, FH, MIA3, AKAP12, USP21, ARID1A, THOC3, RETREG2, H3-3B, NRP1, C5orf15, DOLK,
QSOX2, MAT2A, BTN2A2, CDKL5, PRRG1, KAT7, FSCN1, SEMA7A, DNAL1, FCMR, UNC13C, CELF1, MED6, PCGF5, MINDY2, DDX17, MYO1G, ERP29, AATF, UBASH3B, PARP6, IGF2BP3, RPF1, HIPK2, CHD1,
PFN2, PDIA3, CALM2, KLHL8, P3H2, DCLRE1B, SMC6, TOP1, UBE2E1, DICER1, DUSP5, LRRC8D, PCOLCE, BTBD9, HOXA7, HASPIN, VIPAS39, FN1, TXNDC15, CTSC, YTHDF1, H4C4, AKR1A1, TACSTD2, SLC44A2,
RPN1, APP, NFIA, RNF166, MZB1, WSB1, CAPN7, CHAC1, KAT6A, PCNX3, TMEM39B, SIM2, TRAM2, C5orf24, SMAD4, TSNAX, PRKAR1A, IRF1, PHF12, P3H1, IRF2, RPS6KA3, KIAA0232, PRR5L, MT-ND5,
SOX9, CDK8, H2BC7, BTG2, CDC73, CASK, SOX4, ELMO1, COA8, NR3C2, ASNS, CNOT8, NBR1, INPP5D, NUDT3, P2RY1, AFF4, PTPN23, PFKM, TMEM131L, POLR1D, NOP2, BCL9L, ORC5, PRR11,
C18orf54, PRDX2, ELOA, PYCR1, UBE2H, GPI, COG5, MSI2, KIF18B, VPS13A, PPAN-P2RY11, N4BP2L2, LRCH3, P2RY6, H4C11, EIF2AK2, SAP130, POLR1F, MARK3, SS18, ZNFX1, JMY, COL1A1, DDX24, MYCBP2,
CRTC1, CALM1, YIPF3, TGM2, DDX55, TNRC6B, ZNF28, MANSC1, DDX27, HS3ST3B1, FBXO15, PYGO1, GALNT10, STYX, AHSA1, RBM12, POLR3G, TXNDC12, TSG101, CKS2, KIAA1671, LPIN1, ZBTB39, IGF2BP2, GMPPB,
DUS3L, HEG1, SNRNP200, RPS25, CNNM3, RC3H2, GOLGA1, GALNT7, PSEN1, SORBS3, RECQL4, AHNAK, ARL14EP, WASL, RNF126, MAP3K21, VWDE, ATP6V1B2, SMN2, ZRANB2, TRIO, POMGNT1, PRPF3, VCL, TMEM59,
ZSWIM1, GLOD4, MIDEAS, ZFP36, MDH1, SGK3, PRCP, KATNAL1, SLC31A1, ZNF207, RAD54L2, ADGRL2, SLC19A2, KHDC4, TMEM69, ABHD5, MT-ND4L, LYST, RAD17, C1orf52, OTUD4, GTF3C2, CDC6, CCDC141, HNRNPM,
ITSN2, ATXN7L3B, MGAT5, APBB2, RMDN3, HSPB1, INTS1, ZNF189, CLDN12, ALG3, FAT1, RIOX1, AKAP11, MCFD2, MAPKAPK2, BBS12, TES, RPS3, MRPL13, TSKU, CCNG2, SULF2, MED25, EMC7, VPS35,
EXOC1, VPS45, LOC112694756, CALM3, PKM, COL19A1, CCR3, CSNK1D, RBBP7, SRSF11, PTBP1, ENSG00000250644, PTPRF, KDELR2, LSM4, EIF3B, SRSF9, TNIP1, POR, CNOT6L, PEDS1, CENPF, PIM1, KCNQ4, DNAJB4,
HNRNPF, GPR108, DCUN1D1, AHCY, SERINC2, ZNF429, PSAT1, TAF4, ERRFI1, BET1L, EFNA3, ANKRD13D, NUP58, ZNF609, RIPK2, INPP5F, NCOA2, SKP1, ATP1B1, FIP1L1, SGMS1, B4GALT7, HOXA5, SEMA3D, CCM2,
C11orf58, MTCL1, PHB1, SUN2, PER1, ZBTB20, BTNL9, PDE12, ACOX1, CCDC43, INTS6L, RAP2C, SDSL, AHR, CSMD1, MECP2, RCBTB2, TANC2, BRPF3, PSMB9, ZNF134, JMJD1C, INTS3, CCT2, CUX1,
ABCC10, CXCR4, EIF3K, PMPCA, GORASP2, SIK1, MAPK1IP1L, ACTB, MSN, UBE2W, PRR14L, UBE2A, UBAP2L, GSTO1, PLPP6, MED12, DPP8, PAX5, PKDREJ, RPL11, DYNC2H1, SMC5, ZFHX3, LCLAT1, RDX,
FADS1, NOTCH2, RYR3, ZNF101, ENC1, CBFB, SUSD6, EMD, TELO2, TRIM42, IMPDH2, CHTOP, PYURF, SAMSN1, SDK1, MXD4, QKI, FZD1, HDDC2, USP45, CTNND1, AFF1, HCFC1, OGFRL1, CDC42SE1,
POLR2K, MTF2, MANEAL, KRR1, GTPBP10, ZNF236, HYOU1, MAP3K2, PCMTD1, YIF1A, CAPG, PKP1, HNRNPA2B1, MED21, SLC38A9, VDAC3, LYSMD3, MDN1, CRTAP, CREBRF, NAA35, TJAP1, PLK1, ULBP2, LSM11,
AGAP1, TPRA1, ADO, PDE8A, H2AX, LZTR1, CREBBP, YWHAG, RORA, TMPO, OAS3, PARP4, ATXN2, BLOC1S6, IL1RAP, KDM3B, EPN3, ROBO1, KIF2A, DNASE2, NEK7, CASP2, MBLAC2, BAZ2A, EXT1,
MAPK6, KRT10, PTAR1, VSIG4, PIEZO1, THBS1, KAT2A, ACTN4, NKTR, PABPC5, PCDH18, MDM4, ZBED6, SEL1L, CTU1, EML4, POU2F1, POGZ, TEAD1, SMAD7, TMCC1, GBF1, TMEM184C, RSBN1L, TTC33,
PABPC3, LARP1, DLAT, LSG1, ZNF318, SCAF11, TRA2B, ZNF280B, MIEN1, KMT2B, AGO1, RELCH, KIF23, PRRC2C, SLC15A4, C3orf38, YLPM1, UBAP2, PMAIP1, SLC39A8, LMNB1, FOXN2, SESN3, SCLY, MED23,
BNIP3, ABCF2, RPS8, H4C3, LIFR, GALNTL6, ETV5, RANBP9, DPY30, EPHX1, PLEC, UBE2I, MARF1, HIF1A, PIK3CB, COMMD5, TSLIG3B, RGL1, LMNB2, FBXL14, NDUFAF1, ATXN2L, RPS6KA5, NEDD4L, ZNF714,
TRIM44, LSM8, HSPA8, SNRNP48, TIMM23, ZNF100, PPIF, RANBP10, P4HB, MEGF9, RICTOR, LRRC58, ACVR2B, DDA1, MRPL19, HAX1, PTPN12, AMD1, NAA40, H4C12, MRPS17, SETD1B, PPP1R9B, VASH2, ZNF200,
CPOX, MFSD8, GSK3B, ELL2, UBA2, RORB, AGRN, PLAGL2, DDHD1, LRRC47, NFS1, ASB3, DR1

Targets supported by qCLASH (4):
- CCDC9B (coiled-coil domain containing 9B)
- CYTH1 (cytohesin 1)
- PAX8 (paired box 8)
- THAP12 (THAP domain containing 12)
